Cell type: Naive T(Th0) cell, Vocal cord, Laryngeal Squamous Cell Carcinoma
Species: Homo sapiens
Database: CellMarker 2.0
Cell Ontology: CL:0000898
Papers: Cellular heterogeneity landscape in laryngeal squamous cell carcinoma. International journal of cancer 2020 (PMID 32638385)
Tissue: Vocal cord
Condition: Laryngeal Squamous Cell Carcinoma

Marker genes (2):
- CXCR4 (C-X-C motif chemokine receptor 4): experiment (PMID 32638385)
- IL7R (interleukin 7 receptor): experiment (PMID 32638385)
